# TG(22:2(13Z,16Z)/20:3(5Z,8Z,11Z)/18:3(9Z,12Z,15Z))

Organism: Homo sapiens
Source: Harmonizome dataset HMDB Metabolites of Enzymes
Set type: metabolite
Association: protein-metabolite associations by manual literature curation
Measurement: association by literature curation

Genes (34):
APOA1, APOA4, APOA5, APOB, APOC3, APOE, CD36, CEL, CES1, CETP, CPT1A, CPT1B, CPT2, DGAT1, DGAT2, LIPA, LIPC, LIPE, LIPF, LIPG, LPL, MGLL, MOGAT1, MOGAT2, MOGAT3,
MTTP, P4HB, PLB1, PNLIP, PNLIPRP1, PNLIPRP2, PNPLA3, PNPLA4, SLC27A1

Link: http://www.hmdb.ca/metabolites/HMDB54464
